PMC10154349-41418 2023 1142 MOESM6 ESM.xlsx-Sheet1-Supplementary Data 3 Genes Positively Correlated With HOXC13-AS In Skin Granular Cells Correlation Coefficients Cor 0 FDR 0 05 HOXC13
Homo sapiens, Enrichr library Rummagene transcription factors

Study: PMC10154349
Set type: gene sets mined from supplementary tables of open-access papers
Resource: https://rummagene.com/

Genes (1751):
MARK2, GTF2IRD2B, SLC67A2, LRMDA, HNRNPCL1, ARL8B, TMA7, ARHGEF12, REPIN1, LPL, ARMCX6, LYPD6B, PCSK6, TMEM18, TMEM59, ZCCHC17, PIGQ, ZNFX1, CBX4, SLC52A2, ROBO1, STX7, IDNK, GDI1, SOWAHB,
FLAD1, CNFN, ATP8B3, UBXN2A, ABHD17A, SYNC, ORC5, TEN1, TANC1, RNH1, DPEP2, DRG2, GOSR1, NTN5, DOCK2, MRPL39, VAT1, FUBP3, VTA1, RNF149, VPS26B, ALG5, PSD4, ZG16B, SORD,
SCARA3, PON2, POF1B, STXBP3, CYTIP, SUZ12, CREB1, TPM3, TTC22, EEA1, EPN2, ANKLE2, ATF6, TSTD1, SLURP2, RALBP1, AP2S1, GNPTAB, MALL, AGMAT, PRKAR1A, HS2ST1, COP1, DCTN2, MKRN1,
RND3, CNGA1, IGSF11, BLNK, UPF3A, DOK3, CLIP4, GAB4, PPP6R1, CSDE1, EIF3K, JAK2, DNAJC19, TRIM29, FASN, PROCA1, MUC15, SLTM, SETSIP, LMO7, COQ2, DPP9, CCR6, SNX27, NBEAL2,
DUOXA1, CAPNS2, SFMBT2, VPS13A, MRPL46, PHLDA3, F2RL1, ACAT2, CSTB, WHR1, INPP5A, HOMER2, TSPO, POLR3F, ARPC2, POLR1A, CEBPB, FHL1, IGFL4, UFM1, ZNF732, PALLD, FBXL12, JARID2, CARS2,
PTPN12, IL18R1, RNF217, VBP1, IGFL2, EPHB1, TMEM61, TGM5, N4BP3, BIRC6, RANGAP1, SMU1, DDX41, XPO6, EDF1, COPE, AHNAK2, ARL4D, ERGIC2, ABHD6, SIPA1, PPAN, SELENOI, TMEM238, GGT6,
SNX6, KRT78, EIF3B, OST4, PODNL1, PRKRA, KLK11, ENOPH1, AHNAK, VWCE, REXO2, BORCS6, UCP3, RABL6, BCHE, ZFP36L1, AP1M2, PGAM4, TSKU, HPSE, OSBP, DHRS1, EDARADD, CHD9, TMEM179B,
SRP9, SULT2B1, ZFP62, USP22, PGLYRP3, MAP4K5, PLAGL1, SPINK5, TMEM265, SH2D4A, ELOVL1, KCTD1, RIDA, SUMO2, CCDC25, TMEM45A, RNF144B, RTRAF, DCUN1D5, RHOV, RAD23B, CMAS, GSN, RHOD, LRP11,
SPRY1, ERCC8, MBD2, NDUFB9, PCGF3, ITGB1BP1, HMGCS1, TUSC1, NDUFC2-KCTD14, DHCR24, SLC9A9, DEAF1, ZC4H2, UBQLN1, CSNK1A1, ATG4B, CYB5R2, MACF1, WWC1, DGAT2, RAB1B, ABLIM3, COA7, IL33, PLXNB2,
ACTG1, CASP14, VPS28, ACTL10, WBP2NL, CBLC, PCYT2, ZNF287, DEGS1, CYP4F22, TAF13, H3-5, PDCD6, RASSF9, MTA2, RAB4A, GATA3, SHLD3, TCTA, COL8A2, IQGAP1, PRADC1, RFC2, LMNA, MDH2,
COPB2, AGBL3, JAK1, IVL, HDAC5, TRIM7, PTEN, PSME1, MSL1, KPNB1, APBB1IP, ID4, FAM219A, PTPN4, SMAGP, UBL5, TAX1BP1, PPFIA3, KCNS1, TMED10, PSMA3, CMYA5, CMIP, RPGRIP1L, CRTC3,
DYNC1H1, CSNK2A3, ZBTB7B, ABI1, MACC1, ETF1, NHSL3, ABHD5, RNF135, CSTA, KATNA1, KCTD13, LYNX1, GAB2, NDUFC1, UQCR10, MRPL40, DPM1, PNPLA8, ATP5MGL, NHSL1, DLAT, INF2, FKBP4, ELF2,
GSKIP, RAB40C, ANP32A, CDC40, SAMD11, PGAM1, NIBAN2, COA4, CWC22, ZNF592, CSNK1G2, RANBP6, HNRNPD, SLU7, GSTK1, ATP1B1, ZNF91, MIMS2, SRP68, ZNF385A, HSD17B7, ARF1, SNX14, FN3KRP, RRP7BP,
PIGF, NAPRT, CTNNA1, THRA, IFITM10, PAPOLG, HSP90B1, CCR1, MGAT4A, DHRS7, PRPF40A, ZNRF1, MTREX, ULBP2, AMOTL1, DYNC1LI2, CEACAM19, OLR1, FAM168B, MAP3K4, H3-3A, EVI5, ADSS1, POLR2E, VTI1B,
DYRK1A, EP400, MIER1, FAM162A, RNF139, PXMP2, ORMDL1, GAN, ACSL4, ZC3H3, IGFL3, DCLK2, NUS1, CD55, HSD17B4, GUF1, TFAM, NECTIN4, CRABP2, DSP, CDH12, SACK1B, FAM171B, PDLIM5, ZC3H7B,
ADAM15, DHX29, CDH1, ZDHHC6, FMO5, INTS2, KREMEN1, CLTC, VPS29, TRADD, GIPC1, SQLE, PDIA4, SNX33, KRT77, MBOAT2, ACOT7, CALR, SELENOF, PDCD2, PPP1R7, EIF2B1, GJB5, ATP6V0A1, PRNP,
NHLH2, PRSS27, PLBD1, ELOA, ZW10, CUL4A, PSMD11, WDFY2, HSPB1, SRSF5, PARN, LITAF, NDUFB7, SLC28A3, NDUFA12, COX7C, ZNF106, HMG20B, BICDL2, TTC39C, NDUFC2, NDUFS5, ERBB2, PRPF38A, CMPK1,
PPP1R14C, ARPC4, BHLHE40, DNAL1, DRC9, SSH3, ZNF580, CACNA1H, ACTR1A, MYL6, DSG1, MCUR1, UBE2QL1, GTPBP3, AP1S1, TYW5, GTF3C6, MAP4, BRWD1, PKP3, LPCAT4, KMT2C, ATP2C2, S100A14, NR2F6,
PSMA7, SEPTIN7, RCC1L, KDM6A, PLA2G2F, KLF4, ZSCAN20, ATP2B4, PPP2R5C, TMEM256, ITPR2, MAGED1, TSNAX, RMND5B, SLFN12, TMEM266, ADAT3, SRRM3, NCBP2AS2, CYP4F3, AACS, TMEM254, BPTF, SMARCD3, CCDC12,
ENDOU, GLO1, COX6B1, VPS4B, FIP1L1, PHLDA2, EIF2B5, HMGXB3, DNTTIP2, MPST, FAM114A1, HEBP2, CEP170B, XPO5, ATG14, STARD4, SYTL2, SNTB2, SLC2A6, PPIA, CAMLG, HSD3B7, HYCC2, BTG1, ARPC3,
PLEKHN1, RNF170, BMS1, ATP10B, ZNF880, FAM131C, TENT5B, RNF167, INAVA, CDC42EP4, ARF3, ARL6, IL17RE, ATP6V0B, KIF21A, ELOVL6, KLK1, SLC16A10, GPLD1, SLC25A33, HOOK3, ALDH3B2, PDIA6, PIGX, CASS4,
RAB5C, DAAM1, CCNYL2, IRAK1, ATP6V0D1, SPRTN, SGMS2, NFX1, WDR62, SERINC5, SRSF2, KRT72, RTF1, OCIAD1, XKR6, EBPL, CLIC3, H1-3, CDC42BPG, ZBTB6, KANK1, RBCK1, MTDH, MYO5B, CALML3,
HTATSF1, IFT80, NDUFA8, PTMS, ACER1, ACADL, SDHC, ZNF716, RAB11FIP4, SERF2, CALML5, DDT, GYG1, GRSF1, RABGAP1, ATP11B, MBD4, GTF3C5, STKLD1, PRDX2, FNBP4, LEPROTL1, NDUFV2, APLP2, LIN7B,
TFEC, PLEKHA5, NDUFAF5, JUP, AGFG2, MFSD6, ITSN2, MED22, PLS3, GORASP2, LTN1, CROCC, TIMM29, ACTR10, WDR73, CMC4, HDLBP, PCSK7, DGKZ, TMEM79, MAPK1, ZFX, UPF1, CCDC171, TGM2,
GNA15, RAP2C, MRPL20, CMTR2, SRRM2, KRT2, NTPCR, ANKRD35, SLAIN2, ARHGAP5, PEX3, XBP1, NOS1AP, NSD3, EDDM13, TAP1, KCTD17, EIF5A, NFATC2, MLLT3, DPF3, ARHGAP30, EPB41, API5, SLC25A11,
USP54, NDUFB2, DDX21, EFNA3, PEBP1, EFS, POLR3B, GPC1, ARL8A, DMKN, NCS1, WTAP, HSP90AB1, AFTPH, COBL, BTF3L4, TMBIM4, DNAJB11, SFN, DNAJC3, PMS2, LAP3, GSTT2B, ANKS6, SNRNP200,
SMIM30, METRNL, RUFY3, SEC24C, PSMB1, LMTK3, RCAN3, CAND1, GAS6, ZFYVE21, TMEM74B, ARL6IP1, GRK2, PPFIA1, KIF1C, TSR1, POLR1H, TIFA, MROH6, GTF2A2, RTN4, ANAPC13, TRAPPC2, MICAL2, CD9,
RAB3GAP1, VMO1, PRKAR2A, ROMO1, NF2, GNL3, PLPP1, NUCLEOLIN, PIGC, SPAG7, GID4, NCKAP1, NECTIN2, SPRYD7, FIBP, SLC33A1, RNF146, NIP7, TCERG1, KDM1B, MKRN2OS, CCDC91, CST3, MSH3, HECTD4,
STIP1, RAB11A, RPS6KA3, APH1A, LY6G6C, IREB2, HAX1, MPV17L, MAPK8IP3, CASP5, EXOC7, PHF21A, UBAC1, NUP62, MTF1, CALM2, SDC1, BAZ1A, CCNYL1, AIRE, TMEM14EP, SIGLEC6, ABRAXAS2, TTLL3, HACL2,
PKIG, ERP29, BCL6, ATP2A2, CLDN23, PA2G4, FAT1, PROSER1, PPIL3, WNT2, CHCHD5, LAMP1, HSD17B1, EIF1AY, PPL, LSM1, RAC1, CC2D1A, POU2F3, CEBPA, SYCE1, FAM185A, NAXE, MAFB, LAGE3,
WDFY1, SPTBN1, ANO10, HMCES, NDUFA9, ABCC3, ZNF841, MYG1, HNRNPK, EMP2, POLR2C, ALAS1, CFAP298, ATP5ME, ARHGAP23, CHMP1A, SEC23B, PLAA, H2AC25, PPIC, CADM4, AAK1, RNFT1, DENND6B, PHB1,
LGALS7, UTP3, ZNF107, OLFM2, TMEM177, DCSTAMP, ARID4B, ZNF750, MYO1E, CYB561, AKT1, AK7, TRIAP1, MOSMO, AK5, FAM174C, RAB3IP, GPATCH3, PDCD6IP, CCNE2, EIF5AL1, GNAS, SDR16C5, ARHGEF10L, RAB1C,
TMEM14C, HNRNPAB, SCCPDH, MRPL55, USP46, ANKRD9, ZNF836, RAB10, SCP2, SMIM5, ARPC1A, NDRG1, EFNA4, SMAP1, SLC25A1, MAP6D1, SIL1, MRFAP1L1, MED8, CDC42EP1, ARL15, CHMP4BP1, PLCB1, FAM177A1, TAF6,
ZSWIM8, CDC42BPB, ATP5F1C, CNOT10, MED11, RASGEF1B, SORT1, ALOX12, RAD21, GPR157, DFFA, FARP2, SHARPIN, UQCC6, HK1, MAL2, IFFO2, PJA2, SIKE1, PLXNA2, SMG8, PSD3, ACAA2, SMARCE1, ZNF718,
LYRM2, PSMD6, LMNTD2, TERF2IP, LZIC, TAF5, PDIA3, MPP7, CLCA2, SPRYD3, TLCD1, JAGN1, NIPAL1, CD33, PSMB6, DNAAF1, LENG8, NMRK1, EYA2, MANF, PSMB3, DDAH2, MAPRE2, SLC9C1, CDKN2D,
MMGT1, ADAM17, LEMD1, COPS6, YWHAB, NDUFAF8, STK25, MRPS18A, CLDN1, ZNF90, YBX3, UBTF, IGBP1, PRICKLE1, PSMC1, UFL1, LRRC63, HSPA5, PTPRF, ZBTB38, VPS36, DAPL1, NSD1, FAM3C, MYOM3,
TBC1D7, HTATIP2, PCDHGA9, STRN4, HDAC1, CYP2J2, UTRN, CDK5R1, AKT2, KCNQ2, PDLIM4, PLP2, CFAP90, IKBKG, CELSR2, GNB2, ANXA8, SF3B1, MCF2L, F3, DUSP22, H2BC26, PANK1, MIOS, BLTP2,
GOPC, FIZ1, ACADVL, FERMT3, MAPK7, DENND10P1, RWDD3, ZNF267, CASP1, MRPS30, MED31, GNG5B, COPS7A, ELOF1, DDOST, NUP93, TUT7, ATP5F1D, NTNG2, UQCRFS1, RNF214, SPTBN2, AGO1, PPAN-P2RY11, OSBPL11,
ITPR1, IKZF2, MOSPD2, PTDSS2, ACTN4, SACK1D, CRACDL, BCL7C, TIMM13, CHD7, TRAF7, SERBP1, TRIM72, STK26, IGF1R, CHD8, ARF6, AP2A1, FRAT1, CREG1, DBP, EVPL, ZNF274, MRPS7, HSP90AB3P,
ACP5, ACTR6, CCR5, AGPAT3, CAPZB, MTHFSD, RNF208, TSR2, SKIC8, RAB8A, MLEC, TIMM17A, CFAP157, ATP6AP1, HSF1, TSPYL6, PPIB, PTPN11, DNAJB2, RXRA, IER2, DXO, TIMM8B, CACYBP, CASP4,
CWH43, PRDX1, COX6A1, SERPINE3, NOXRED1, ZMYND8, TIRAP, PPP1R12C, TNNT2, KRT1, GLT8D1, FABP5P3, SERPINB5, PGAP4, SNX3, MYH14, KCNJ11, CALM3, SPRR1B, IRF2BP2, BAD, LLGL2, SLC25A15, TCEAL9, NQO1,
TET2, INTU, GRHL1, ANO9, EPPK1, LYPD3, ZNF595, OR5P2, MAP3K14, KDELR1, AP1G1, SAR1A, RLIM, TMEM14DP, TM9SF3, CLINT1, PSD, DLX3, P3H3, TMEM14B, SCD, SH3BP1, HIGD1A, MAP7D1, ATP5MC1,
RAB38, BLVRB, HSP90AA4P, TRAPPC6B, FAM234A, TACSTD2, ARPC5L, ZNF524, AGA, AOAH, CPEB2, SYN1, TSPAN7, ZNF117, ENSA, ABLIM1, MTCH1, SLC39A4, CLIC1, AURKAIP1, TSPAN31, ATP6V0E1, CCT8, USP34, TNNT1,
CATSPERD, METTL22, AP3S2, GPS2, LSM2, ANKHD1-EIF4EBP3, FAIM, SERPINF2, HSDL2, PMEL, PFDN1, CTSD, MAGI1, THOC7, CHL1, CDRT4, RHOT1, PATJ, TMED4, SMIM15, SLC50A1, SPTSSB, PRR13, PLEKHF2, STON1,
DSTN, HIPK1, BORCS5, YY1, TM7SF2, DHDDS, RNF19A, RALY, PTPRA, MACROH2A1, TTC32, ARFGAP2, MOV10, WASHC5, SUN2, ARHGAP22, BBOX1, PBRM1, ARFIP1, GPT, CAPNS1, RNASE6, RDH12, PFN1, LRRFIP2,
DHCR7, CIAPIN1, USP20, PROB1, NEDD8, RBX1, SLC16A5, PLLP, ME1, CAP1, PNMA5, ZNF185, ZCRB1, SLFN12L, NOL7, EMB, NOL3, LUZP1, ZDHHC24, SMARCC1, FRY, ZNF208, CSNK2A1, TMEM203, GTF2IRD2,
PSMD4, CFAP70, EPB41L5, CD300A, ZNF729, POGLUT3, FLRT3, SELENOK, NCOA4, PDZD11, S100A16, JOSD2, N4BP2L2, EIF4EBP2, SLC30A5, MRPL49, H2AX, CRNKL1, CLDN4, ABCG8, VAMP8, SLCO3A1, PDCD11, TUBA4A, TTC3,
ADD3, CPSF2, TUBB4B, GNG12, BRF2, ZNF579, LRP6, MARCHF2, RAP1A, TMUB1, PLA2G3, ACTB, DUSP2, GTPBP4, ACTR3, REX1BD, HNRNPCL4, UBR3, ATXN3, PTBP1, NKIRAS2, ACBD4, USP42, PSMB5, SLIRP,
TRAPPC3, UBA3, SLC11A2, FDX1, SETD7, VCF1, ABI2, GTF2E2, SLC33A2, HOXC13, RNF126, RUBCN, TMEM121, TPI1, NLRX1, PSMD12, MRPS11, EFL1, PAPSS1, ABTB2, TTI2, POLR2I, MAGT1, GSTT2, SRXN1,
NUMB, TRIM34, AHSA1, RRP7A, MICOS13, SLC71A2, MTMR7, EPRS1, CEP95, AIMP1, STX6, COX5B, METTL25B, DCTN5, PIK3C2B, PSMA5, NHLRC1, PTBP3, FNBP1, GNG5, ANP32CP, GDE1, ULBP3, LRRC58, RNF24,
PDZK1IP1, CASP8AP2, CHD4, SLC39A2, BAG1, APP, DDX10, SPAG9, QTRT2, WDR41, HUWE1, ARID2, HSP90AA1, FRMD3, FAM111A, WFIKKN1, ATP6V1A, CRELD2, RNF225, ATP6V1G1, CCSAP, CHMP4B, SLC52A1, LAMTOR4, MC1R,
TMEM184A, B3GNT4, PRLR, ATP5PF, SH3RF2, STUB1, RWDD1, SLC10A3, TMEM134, SRSF3, SNRNP27, MIGA2, PSEN1, CAB39, GUK1, PPIE, WNT10B, NAGPA, ALOX15, STAC2, RAB6A, PIM3, HCAR3, RPA1, TP53BP2,
TMEM8B, NHP2, RDH11, NOD2, PMVK, ARHGAP18, MRPL58, KCMF1, TWSG1, TRIP11, PEF1, ANKRD12, STON1-GTF2A1L, SDHAF1, PTPRU, SSRP1, SLC71A1, CCNYL3, PER3, ECHDC1, IK, TRMT112, SEC22A, PGRMC1, PEA15,
NCK1, AKAP8L, PRG2, KLK7, MYBPHL, IBA57, TRIM33, MRPL4, NPEPPS, INTS12, MTX3, ZIK1, BRI3BP, TAOK3, EXOSC4, GPR39, THEM6, PSENEN, MRPL41, HMG20A, GNA13, POLR3E, RCN2, ADAMTS3, KIF11,
TCEAL8, RRP36, TTC1, MMAB, REEP5, GRIK2, RAPH1, TIFAB, MYCBP2, TET3, MIF, VPS25, PSAP, CD52, TUBB2A, YME1L1, HCAR2, NMNAT3, SLURP1, HSP90B2P, GABPB2, MVD, MST1L, MEIS1, IGBP1C,
SLC5A1, GOT1, PIP4K2C, SEPTIN5, GPRIN2, TMEM68, HSPA4L, LRSAM1, IRF2BP1, CFL1, RNASEH2C, ZNF708, HNRNPA3, CYC1, LACC1, PGAM5, SSU72, ZNF532, MVK, ORC4, NAA35, TSLIG3C, SCEL, DESI2, SMIM29,
NHERF1, PFKFB4, SEC11C, MOB4, STAT1, TMEM106B, MSTO1, PPP1R3D, SMPDL3A, USP10, BDH1, PNRC1, RAB5IF, MALT1, KRT17, CYP51A1, USP19, DCTN3, LIPM, CIITA, PRPSAP1, POLR1F, PTMA, PPIG, GFOD1,
POGK, MOSPD3, RCC2, WDR11, ZNF99, FCHO2, CXCR5, RGMB, TMEM154, WDR81, EIF2S1, SPCS1, ACOX1, SLC23A1, MAN2B2, ZMAT2, HNRNPDL, STRN, NUDCD2, MRPS15, ICOSLG, NOC4L, ERBB4, INO80E, DPH2,
RAB2A, SPTAN1, SPCS2, PEAK1, LSM14A, TFG, RAB25, PRDM2, NDRG2, PPP4R2, SEC31A, TRAPPC5, DBNL, EPS8L2, SEC61B, LAMTOR2, EIF1AX, SH3BP2, ITPA, TGFB1I1, IRF2, LRRC25, YTHDF2, CRIP2, PSMA1,
TIMM9, TMBIM6, ARPC5, TMEM141, SUSD2, NUFIP2, SMDT1, HMGN1, CEP350, MRPL19, EPHB6, IDH3A, VPS4A, TLK1, PRX, NCOR2, SPAG16, DBNDD2, CHP1, COX7B, TMEM54, ATOSB, TST, RARG, EXOC6B,
ZNF444, BRWD3, LSM10, REPS1, GPN1, ZNF490, LYNX1-SLURP2, HMGCR, PTPN21, MAN2A1, LRRC27, MAML3, GOLGB1, TUBA1C, RTN3, HSD17B10, UBA5, PCYT1A, PAXIP1, SH3BGRL3, PCTP, CXCL16, KRT10, HSPA4, MAT2B,
PGLYRP2, CRNN, STT3B, ATF7IP, SCRN2, NPTN, ATF6B, IARS2, FDPS, THEM5, YWHAE, ACAD9, KLHL42, POP5, SRSF9, STX17, ATP10D, PSMD8, NUAK1, HNRNPCL2, PERP, KRT73, STMP1, GGH, DIRAS1,
BSCL2, RAB6D, SLC39A11, DLG1, CATSPERG, UBE2Q1, ARID1B, DSC1, TMC4, MGLL, ATG3, SWAP70, AKAP13, ATN1, CASP9, GLRX5, YIPF1, TAC1, TFPT, MED13, ARID4A, PKP1, HECTD3, KLF6, WASHC3,
POLH, ERG28, ZNF726, MIER3, ACAP2, BBLN, STARD7, TFIP11, PDLIM2, TAGAP, PIGH, SH3KBP1, NUP155, AMZ2, DNAJC9, NTF4, FABP5, MYOF, CFAP36, MAPK13, LGALS7B, SBDS, GPR107, LACTB, PRPF8,
NYAP1, RAB6C, PTGR3, MEGF8, COMMD8, NUDT21, CD2AP, NUAK2, SERPINA12, TMPRSS12, EBAG9, EVI5L, PCSK4, LNPEP, TINCR, MPC1, CHST12, UQCC1, PLXDC2, RHOG, SLPI, ZNF687, FCGBP, CINP, TLE3,
PIH1D1, OSBPL8, LGALSL, DDTL, KREMEN2, VPS39, CYCS, MICOS10, TMEM192, ARHGEF2, PRKACA, TMA7B, RRAGA, ACTR2, KCNK6, MORF4L1, ACBD3, XPO7, RER1, EIF6, SLBP, VWA3A, ZDHHC7, ANXA8L1, TPP2,
SS18L2, HSD17B12, MKRN4P, FRYL, LAPTM4B, CALCOCO2, JMJD4, CDS1, HNRNPC, YIF1A, BABAM1, EZR, KCTD21, CLCN3, PGAP2, PPDPF, SH3GLB2, ITPR3, NSDHL, ANKRD22, SMG1, DENND10, ULBP1, SET, COX20,
PPP6R2, CENPX, HIPK3, CRELD1, ATP5PD, LAMTOR3, CDC42, ASIC3, RBP7, TM7SF3, ABHD18, TMSB4X, CKAP5, MAP2, MST1, KATNBL1, ZNF728, NFAM1, RNF8, ODC1, TADA1, IRF8, FOXN1, AXIN1, TECR,
DUOX1, PDCD4, SRSF1, CLIP1, UBE2J2, VASP, HDGF, MRFAP1, MAPK14, ACSS2, TSSK4, NELFB, VMA22, TMED9, PRKCD, HOPX, ATP5MG, RAB3D, CCDC85B, ZMIZ1, RASA2, NUDT8, SEMA3F, ANKHD1, MISP3,
GADD45GIP1, INPP5F, SPATC1L, BRK1, TMEM209, UQCRFS1P1, CIRSR, COX14, MBD5, METTL9, RPTOR, TSPYL1, SRPK1, DCUN1D2, CAAP1, FFAR4, MANSC1, NAA30, HM13, SPTLC3, KDSR, BGLAP, HIVEP1, IL1RN, H1-4,
PFKL
